warfarin resistance
Caenorhabditis elegans, Alliance of Genome Resources disease annotations

An inherited metabolic disorder that is characterized by a high tolerance for the drug warfarin.

Identifier: DOID:0080665
Synonyms: Coumarin Resistance; poor metabolism of coumarin
Parent terms: is a inherited metabolic disorder
Evidence codes: IEA electronic annotation

Associated genes (38):
- cyp-23A1 (CYtochrome P450 family): implicated via orthology, IEA based on CYP2C9 (Hsa)
- cyp-33A1 (CYtochrome P450 family): implicated via orthology, IEA based on CYP2A6 (Hsa), CYP2C9 (Hsa)
- cyp-33B1 (CYtochrome P450 family): implicated via orthology, IEA based on CYP2A6 (Hsa), CYP2C9 (Hsa)
- cyp-33C1 (CYtochrome P450 family): implicated via orthology, IEA based on CYP2A6 (Hsa), CYP2C9 (Hsa)
- cyp-33C11 (CYtochrome P450 family): implicated via orthology, IEA based on CYP2A6 (Hsa), CYP2C9 (Hsa)
- cyp-33C12 (CYtochrome P450 family): implicated via orthology, IEA based on CYP2C9 (Hsa)
- cyp-33C2 (CYtochrome P450 family): implicated via orthology, IEA based on CYP2A6 (Hsa), CYP2C9 (Hsa)
- cyp-33C3 (CYtochrome P450 family): implicated via orthology, IEA based on CYP2A6 (Hsa), CYP2C9 (Hsa)
- cyp-33C4 (CYtochrome P450 family): implicated via orthology, IEA based on CYP2A6 (Hsa), CYP2C9 (Hsa)
- cyp-33C5 (CYtochrome P450 family): implicated via orthology, IEA based on CYP2A6 (Hsa), CYP2C9 (Hsa)
- cyp-33C6 (CYtochrome P450 family): implicated via orthology, IEA based on CYP2A6 (Hsa), CYP2C9 (Hsa)
- cyp-33C7 (CYtochrome P450 family): implicated via orthology, IEA based on CYP2A6 (Hsa), CYP2C9 (Hsa)
- cyp-33C8 (CYtochrome P450 family): implicated via orthology, IEA based on CYP2A6 (Hsa), CYP2C9 (Hsa)
- cyp-33C9 (CYtochrome P450 family): implicated via orthology, IEA based on CYP2A6 (Hsa), CYP2C9 (Hsa)
- cyp-33D1 (CYtochrome P450 family): implicated via orthology, IEA based on CYP2A6 (Hsa), CYP2C9 (Hsa)
- cyp-33D3 (CYtochrome P450 family): implicated via orthology, IEA based on CYP2A6 (Hsa), CYP2C9 (Hsa)
- cyp-33E1 (CYtochrome P450 family): implicated via orthology, IEA based on CYP2A6 (Hsa), CYP2C9 (Hsa)
- cyp-33E2 (CYtochrome P450 family): implicated via orthology, IEA based on CYP2A6 (Hsa), CYP2C9 (Hsa)
- cyp-34A1 (CYtochrome P450 family): implicated via orthology, IEA based on CYP2A6 (Hsa), CYP2C9 (Hsa)
- cyp-34A10 (CYtochrome P450 family): implicated via orthology, IEA based on CYP2A6 (Hsa), CYP2C9 (Hsa)
- cyp-34A2 (CYtochrome P450 family): implicated via orthology, IEA based on CYP2A6 (Hsa), CYP2C9 (Hsa)
- cyp-34A5 (CYtochrome P450 family): implicated via orthology, IEA based on CYP2C9 (Hsa)
- cyp-34A6 (CYtochrome P450 family): implicated via orthology, IEA based on CYP2C9 (Hsa)
- cyp-34A7 (CYtochrome P450 family): implicated via orthology, IEA based on CYP2C9 (Hsa)
- cyp-34A8 (CYtochrome P450 family): implicated via orthology, IEA based on CYP2C9 (Hsa)
- cyp-34A9 (CYtochrome P450 family): implicated via orthology, IEA based on CYP2C9 (Hsa)
- cyp-35A1 (CYtochrome P450 family): implicated via orthology, IEA based on CYP2A6 (Hsa), CYP2C9 (Hsa)
- cyp-35A2 (CYtochrome P450 family): implicated via orthology, IEA based on CYP2A6 (Hsa), CYP2C9 (Hsa)
- cyp-35A3 (CYtochrome P450 family): implicated via orthology, IEA based on CYP2A6 (Hsa), CYP2C9 (Hsa)
- cyp-35A4 (CYtochrome P450 family): implicated via orthology, IEA based on CYP2A6 (Hsa), CYP2C9 (Hsa)
- cyp-35A5 (CYtochrome P450 family): implicated via orthology, IEA based on CYP2A6 (Hsa), CYP2C9 (Hsa)
- cyp-35B1 (CYtochrome P450 family): implicated via orthology, IEA based on CYP2A6 (Hsa), CYP2C9 (Hsa)
- cyp-35B2 (CYtochrome P450 family): implicated via orthology, IEA based on CYP2C9 (Hsa)
- cyp-35B3 (CYtochrome P450 family): implicated via orthology, IEA based on CYP2C9 (Hsa)
- cyp-35C1 (CYtochrome P450 family): implicated via orthology, IEA based on CYP2A6 (Hsa), CYP2C9 (Hsa)
- cyp-35D1 (putative cytochrome P450 cyp-35D1): implicated via orthology, IEA based on CYP2A6 (Hsa), CYP2C9 (Hsa)
- cyp-36A1 (putative cytochrome P450 CYP36A1): implicated via orthology, IEA based on CYP2A6 (Hsa), CYP2C9 (Hsa)
- dach-1 (CYtochrome P450 family): implicated via orthology, IEA based on CYP2C9 (Hsa)
